LACC1 (Homo sapiens): relations recorded in curated interaction databases

LACC1 interacts with ABCD3 (IntAct) [PMID 27478939]; ACP3 (IntAct/BioGRID) [PMID 28514442]; AGK (IntAct) [PMID 27478939]; ALMS1 (IntAct/BioGRID) [PMID 26186194, 27478939, 28514442]; ANLN (BioGRID) [PMID 31586073]; ARID4B (IntAct/BioGRID) [PMID 26186194, 28514442, 33961781]; ATG9B (IntAct/BioGRID) [PMID 26186194, 28514442, 33961781]; ATP6V1G1 (IntAct/BioGRID) [PMID 28514442]; BRMS1L (IntAct/BioGRID) [PMID 26186194, 28514442, 33961781]; CALHM4 (IntAct/BioGRID) [PMID 28514442, 33961781]; CAT (IntAct) [PMID 27478939]; CBR1 (IntAct) [PMID 27478939]; CKB (IntAct) [PMID 27478939]; CKS2 (IntAct/BioGRID) [PMID 26186194, 28514442, 33961781]; CLSPN (IntAct) [PMID 27478939]; CLUH (IntAct) [PMID 27478939]; DDB1 (IntAct) [PMID 27478939]; DLC1 (IntAct/BioGRID) [PMID 28514442, 33961781]; DNAJB2 (IntAct/BioGRID) [PMID 26186194, 28514442, 33961781]; DSG4 (IntAct/BioGRID) [PMID 26186194, 28514442, 33961781]; DUSP14 (IntAct/BioGRID) [PMID 26186194, 28514442, 33961781]; DVL2 (IntAct) [PMID 27478939]; FABP5 (IntAct) [PMID 27478939]; FASN (IntAct) [PMID 27478939]; FCHSD2 (IntAct) [PMID 27478939].
LACC1 interacts with GNG12 (BioGRID) [PMID 33961781]; GPATCH8 (IntAct/BioGRID) [PMID 26186194, 28514442, 33961781]; H2AC20 (IntAct/BioGRID) [PMID 26186194, 28514442, 33961781]; H3-3A (IntAct/BioGRID) [PMID 26186194, 28514442, 33961781]; H3-3B (IntAct/BioGRID) [PMID 26186194, 28514442, 33961781]; H3-7 (IntAct/BioGRID) [PMID 26186194, 28514442, 33961781]; HAT1 (IntAct) [PMID 27478939]; HEPHL1 (IntAct/BioGRID) [PMID 26186194, 28514442, 33961781]; IVL (IntAct) [PMID 27478939]; LDHA (IntAct) [PMID 27478939]; LMNA (IntAct) [PMID 27478939]; LRRC15 (IntAct/BioGRID) [PMID 26186194, 27478939, 28514442, 33961781]; LYG2 (IntAct/BioGRID) [PMID 28514442, 33961781]; NISCH (IntAct) [PMID 27478939]; NUFIP2 (BioGRID) [PMID 26186194]; ORC4 (IntAct/BioGRID) [PMID 26186194, 28514442, 33961781]; OSER1 (IntAct/BioGRID) [PMID 26186194, 28514442, 33961781]; PALM2AKAP2 (IntAct/BioGRID) [PMID 26186194, 28514442, 33961781]; PDGFRB (IntAct/BioGRID) [PMID 28514442]; PKP3 (IntAct/BioGRID) [PMID 26186194, 28514442, 33961781]; PLP2 (IntAct/BioGRID) [PMID 26186194, 28514442]; PPP2CA (BioGRID) [PMID 26186194]; PREP (BioGRID) [PMID 33961781]; RAC1 (IntAct/BioGRID) [PMID 28514442, 33961781]; RANBP1 (IntAct) [PMID 27478939].
LACC1 interacts with RBBP7 (IntAct) [PMID 27478939]; RIGI (BioGRID) [PMID 32513696]; SCN11A (IntAct) [PMID 27478939]; SELENBP1 (IntAct/BioGRID) [PMID 26186194, 27478939, 28514442, 33961781]; SERPINB5 (IntAct/BioGRID) [PMID 26186194, 27478939, 28514442, 33961781]; SIN3A (IntAct/BioGRID) [PMID 26186194, 27478939, 28514442, 33961781]; SNX8 (IntAct/BioGRID) [PMID 28514442, 33961781]; SUDS3 (IntAct/BioGRID) [PMID 26186194, 28514442, 33961781]; SUGP1 (IntAct) [PMID 27478939]; TNFRSF13C (IntAct) [PMID 27478939]; TPT1 (IntAct/BioGRID) [PMID 28514442, 33961781]; TRIM28 (IntAct) [PMID 27478939]; TSNAX (IntAct/BioGRID) [PMID 26186194, 28514442, 33961781]; VSIG8 (IntAct/BioGRID) [PMID 26186194, 28514442, 33961781]; WTAP (IntAct) [PMID 27478939]; ZBTB10 (IntAct/BioGRID) [PMID 26186194, 28514442, 33961781].